Organism: Mus musculus
Source: Gene Ontology annotations
Aspect: molecular function
Evidence codes: IEA electronic annotation

Genes annotated directly (1):
- Katnb1 (katanin p80 (WD40-containing) subunit B 1): enables, IEA

Further genes annotated to more specific terms (14):
Hspa4 Bag5 Bag2 Pfn1 Grpel2 Grpel1 Hspbp1 Bag1 Hspa4l Bag4 Hyou1 Sil1 Hsph1 Bag3

GO term: ATPase regulator activity
Binds to and modulates the activity of an ATP hydrolysis activity.
Identifier: GO:0060590
Synonyms: ATP hydrolysis regulator activity
Parent terms: is a nucleoside-triphosphatase regulator activity
Child terms with annotated genes: adenyl-nucleotide exchange factor activity (14)
